Organism: Mus musculus
Source: RegNetwork

Targets (50):
Apobec1, Arhgef4, Asph, Axin1, Axin2, Btc, Bub1b, Ccnd1, Cops2, Csnk1e, Ctnna1, Ctnnb1, Dlg1, Dnmt1, Dvl1, Dvl2, Dvl3, Esr2, Gsk3b, Gucy2c, H19, Hras, Il6, Jun, Klf4,
Mapre2, Mmp7, Muc1, Myc, Myd88, Nos2, Nr5a2, Otud7b, Pla2g2a, Pla2g4a, Plau, Ppard, Ppp1ca, Prkca, Ptges, Ptgs1, Ptgs2, Sat1, Scrib, Smad4, Sparc, Tbl1x, Tbl1xr1, Terc, Trp53

Regulator: Apc (APC, WNT signaling pathway regulator)
